Organism: Homo sapiens
Source: Harmonizome dataset JASPAR Predicted Human Transcription Factor Targets 2025
Set type: transcription factor
Association: target gene-transcription factor associations predicted using known transcription factor binding site motifs
Measurement: association by computational motif search

Genes (134):
SLC39A13-AS1 PPP1R2C H4C15 PRR20E KYAT1 SCAND3 H3C7 GDNF ZNF417 POTEB3 CTDSPL2 NHP2 MS4A3 H2BC4 MED12 CCDC191 SH3BGRL PBLD ARL17B PIMREG TRIM13 CYP3A7-CYP3A51P OOSP2 NOSTRIN ZNF664
XRRA1 SPCS2 SNRPF LRRC8A PKDCC RNF138 ZMYM3 DAAM1 PSMD9 FOXJ1 FAM76B UBR4 HEY1 ASCC1 POTEI ZNF197 CDC27 DDX5 ZNF830 PPM1D KRABD5 SMPX GTPBP8 MTF2 TULP3
FOXM1 SOCS4 CHCHD5 CASC3 FAM236C NEK10 KAT7 POLGARF ERCC5 EMP2 ATP13A4 TMF1 DEPDC1B PSMB9 KDELR2 NDUFS1 EEF1B2 DGCR6L LCA5L RBMXL2 RCAN1 PI4KB ABCA4 ZNF835 CRBN
ELOF1 PLEKHA1 NCOA5 KCNMB4 MRGPRX2 ODF2L PRDM1 THUMPD1 ZBTB8B WDR77 RBM33 SKP1 ABHD4 OR8S1 CLPTM1 ADAM12 MCOLN2 BTRC TBC1D22B COX11 ICE1 RECQL5 SAP30BP NEFM RBP1
NEURL3 SEM1 TAF3 P2RY13 SREK1IP1 RRP1B SGK1 LONRF3 ATAD1 CRK BHLHE22 ZSCAN9 SMIM7 SUPT16H NFATC2 CEP63 CDCA2 FER USP50 NRP2 RIOK3 COL4A2 AMBP DNAAF19 LIPJ
SPATA31D4 EFCAB13 SPATA31D3 ESR2 NPRL3 ZNF765 LPP CLEC1B UFD1

Set: OVOL2
ovo-like zinc finger 2.  (NCBI Entrez Gene Database, 58495)
Link: https://ncbi.nlm.nih.gov/gene/58495
